Organism: Rattus norvegicus
Source: Alliance of Genome Resources disease annotations
Evidence codes: IEA electronic annotation

Associated genes (1):
- Mrpl44 (mitochondrial ribosomal protein L44): implicated via orthology, IEA based on MRPL3 (Sce), MRPL44 (Hsa)

Disease: combined oxidative phosphorylation deficiency 16
A combined oxidative phosphorylation deficiency that has material basis in homozygous or compound heterozygous mutation in the MRPL44 gene on chromosome 2q36.1.
Identifier: DOID:0111469
Synonyms: COXPD16; infantile hypertrophic cardiomyopathy due to MRPL44 deficiency
Parent terms: is a autosomal recessive disease; is a combined oxidative phosphorylation deficiency
